Organism: Homo sapiens
Source: ChEA3 tissue library, retina
Content: genes co-expressed with the factor in samples of this tissue

Co-expressed genes (300):
CNN1, MAJIN, NET1, ADM, RNF149, PIK3C2A, ISCU, FGF21, KCNK13, HECA, NFATC2, PIK3CB, PSG2, TRPS1, OVOL2, MRAS, HLA-B, CHRD, IL5, SEL1L, PDXDC1, BARX1, MCAM, YBX2, PTP4A2,
RBP7, CRACDL, OSBP, DUX4L18, ZNF213, YPEL5, ETF1, ZDHHC3, CTH, CERT1, ARF1, CEBPA, LITAF, ERO1B, DRD5P1, ILRUN, CCSER2, MAFA, ANKRD40, OCRL, SLC7A1, DUX4L19, HSPB8, SPINT1, RAPGEF1,
AC079781.5, TPST1, MRGPRX2, RNF10, TMEM248, ARHGAP20, SRXN1, HLA-A, RP11-244K5.6, CHAC1, RAB5B, FA2H, FOXC1, RHOQ, CRLF1, SYPL2, ATF3, CHRM3, GNA13, DUX4L16, SLC31A1, DOCK6, MESD, FAM117A, NAA30,
SIRPA, STAU1, C19orf38, ZNF280B, CD55, NOMO3, DOLPP1, MAP3K9, RP11-216F5.1, ACSL1, SP5, DSP, CTD-2207L17.1, OSGIN2, ISCA1P4, CEBPG, ITGA8, CD2AP, WIPI1, TAX1BP1, HDLBP, DUX4L17, DNAJC3, ELOVL5, USO1,
TBXT, OR5L1, GPHA2, SLMAP, HS3ST6, GOLGA4, UBQLN1, YTHDF3, POPDC1, NOMO1, GCH1, PRR18, EMILIN2, MSX1, MAP3K10, ISLR, TNFRSF18, DERL3, DLEC1P1, SIX2, TRAV28, SVIP, WIPF1, F2RL1, GFOD1,
ERICH2, RP11-400G3.5, RAB14, SNAP29, PDLIM3, RP11-1292F20.1, TMED5, EYA4, CNOT6LP1, SC5D, EFCAB14, ZZEF1, LARP1, RP11-153F5.3, RP11-678G14.6, MYO1D, HSPA2, PSMD11, TADA2B, KLHDC7B, PHOSPHO1, TC2N, TLE2, DUX4L26, FIBIN,
SESN2, RP3-336K20__B.2, GSN, WASL, ISM2, MTCO2P4, PKNOX2, MIEF1, SPX, TCEA3, BMP5, OSTM1, SAMD4A, AC087651.2, PAQR5, PGBP, ME1, PID1, ARHGEF2, PITX2, APPBP2, NFKBIB, HLA-E, NFE2L1, IRAG1,
SCGB2A1, CXCL14, SLC39A8, AOC3, SLK, PALLD, AOC2, ATP6V1C2, CCL23, ARFGEF3, KRT4, B3GNT3, SEMA4D, ADAMTS17, HPGD, ANP32BP2, LYN, RUBCN, NPTN, RAET1L, PGAM5P1, TNXB, MYH11, B2M, FBXO33,
NOP9, DCAF10, CTB-55P19.1, KCNG1, RP11-717A5.1, IFNLR1, FAM90A16, TMED7, RGS5, SERTAD2, SPCS3, MYOCD, TMBIM1, ARRDC4, NUCB2, CCDC47, IGHV1OR15-1, RP11-294C11.4, FMOD, SHQ1, RNF114, GNA11, TPM3, MSMO1, RP11-350E12.5,
GPIHBP1, ACBD3, DNAJA2, PCDH1, DSC2, MGP, RP11-11A9.2, RB1, FICD, GRP, OPTC, P2RY2, AC133551.1, PREB, CFB, SLC2A13, LNX2, PPP1R1B, TM9SF2, RPL6P5, PICALM, PDE4A, SLC43A1, RP11-380D15.2, ENPP4,
LYSMD3, SYNPO2, SLC35F6, NOMO2, GPHB5, GID4, BRD4, MSX2, MYOM1, ALDH3A1, ECRG4, VAMP3, ZBTB21, UBE4A, NTN1, MCOLN1, TSHZ3, UBQLN4P1, OR6C1, FMO2, SAMD4B, UPF1, LSP1, PDSS2, VN1R28P,
ATP1A1, FOSL2, GATAD2A, MSMB, RASSF3, DIRAS3, ITPR1, C4B, DRD5P2, TLCD4, TESK1, TTLL8, GRID2IP, BOC, UBE2O, DUOX2, KRT13, C1QTNF7, EEF1A1P40, FAM3D, CXCL17, KB-1410C5.4, LOC102723475, CES1, HTR7

Transcription factor: MKX (mohawk homeobox)
